Organism: Rattus norvegicus
Source: Alliance of Genome Resources disease annotations
Evidence codes: IEA electronic annotation

Associated genes (1):
- Crybb3 (crystallin, beta B3): implicated via orthology, IEA based on CRYBB3 (Hsa)

Disease: cataract 22 multiple types
A cataract that has material basis in heterozygous or homozygous mutation in the beta-B3 crystallin gene (CRYBB3) on chromosome 22q11.
Identifier: DOID:0110268
Synonyms: Cataract, Congenital Nuclear, Autosomal Recessive 2; CATCN2; CRYBB3-RELATED DISORDER; CTRCT22
Parent terms: is a autosomal dominant disease; is a autosomal recessive disease; is a cataract; is a Hereditary Eye Diseases
